regulation of cilium movement
Homo sapiens, Harmonizome dataset GO Biological Process Annotations 2023

Any process that modulates the rate, frequency, or extent of cilium movement, the directed, self-propelled movement of a cilium. (Gene Ontology, GO_0003352)

Link: http://amigo.geneontology.org/amigo/term/GO_0003352
Set type: biological process
Association: gene-biological process associations from curated gene annotations
Measurement: association by literature curation

Genes (12):
CCDC39 CCDC40 CFAP206 CFAP298 CFAP43 CLXN CRNN CYB5D1 DNAAF1 DNAH11 DRC2 ODAD2
